Organism: Arabidopsis thaliana
Source: singleCellBase
Tissue: Root

Markers, PMID 30718350 (21):
- ANL2 (Homeobox-leucine zipper family protein / lipid-binding START domain-containing protein)
- AT1G10990 (uncharacterized protein)
- AT1G13730 (Nuclear transport factor 2 (NTF2) family protein with RNA binding (RRM-RBD-RNP motifs) domain-containing protein)
- AT1G33090 (MATE efflux family protein)
- AT1G33750 (Terpenoid cyclases/Protein prenyltransferases superfamily protein)
- AT2G46380 (extra-large G-like protein, putative (DUF3133))
- AT3G09330 (Transmembrane amino acid transporter family protein)
- AT3G51410 (hypothetical protein (DUF241))
- AT4G04760 (Major facilitator superfamily protein)
- AT5G66800 (membrane-associated kinase regulator-like protein)
- DES-1-LIKE (fatty acid desaturase family protein)
- GH9C1 (glycosyl hydrolase 9C1)
- GPAT8 (glycerol-3-phosphate acyltransferase 8)
- KAN (Homeodomain-like superfamily protein)
- MES15 (methyl esterase 15)
- SCAMP2 (Secretory carrier membrane protein (SCAMP) family protein)
- sks15 (SKU5 similar 15)
- TTG2 (WRKY family transcription factor family protein)
- WEL2
- XTH17 (xyloglucan endotransglucosylase/hydrolase 17)
- XYL1 (alpha-xylosidase 1)

Markers, PMID 30913408 (6):
ANL2, AT1G31950, AT1G76620, AT4G25250, AT5G66800, GL2

Cell type: Epidermal cells, Root
Subtypes: Nonhair (atrichoblast) epidermal cells
Papers: Single-Cell RNA Sequencing Resolves Molecular Relationships Among Individual Plant Cells | Spatiotemporal Developmental Trajectories in the Arabidopsis Root Revealed Using High-Throughput Single-Cell RNA Sequencing
